Set: Medication related adverse effects ASTHMA MEDICATIO COMORB
Species: Homo sapiens
Database: Enrichr library UK Biobank GWAS v1
Set type: genes mapped to variants associated with a trait
Resource: https://www.ukbiobank.ac.uk/tag/gwas/

Genes (19):
- CDC42BPA (CDC42 binding protein kinase alpha)
- SCGB1C1 (secretoglobin family 1C member 1)
- HLA-DQB1 (major histocompatibility complex, class II, DQ beta 1)
- EXOC4 (exocyst complex component 4)
- CDKN2B (cyclin dependent kinase inhibitor 2B)
- NPLOC4 (NPL4 homolog, ubiquitin recognition factor)
- METRNL (meteorin like, glial cell differentiation regulator)
- CASP7 (caspase 7)
- TPCN2 (two pore segment channel 2)
- WWP2 (WW domain containing E3 ubiquitin protein ligase 2)
- BMP3 (bone morphogenetic protein 3)
- RBFOX3 (RNA binding fox-1 homolog 3)
- SLC24A3 (solute carrier family 24 member 3)
- HLA-B (major histocompatibility complex, class I, B)
- ANKRD34C (ankyrin repeat domain 34C)
- SEMA6A (semaphorin 6A)
- SOX2 (SRY-box transcription factor 2)
- IGFBP3 (insulin like growth factor binding protein 3)
- TFEC (transcription factor EC)
